Streptomyces laurentii: curated Gene Ontology annotations
Source: UniProt-GOA
Evidence codes: EXP inferred from experiment; ISS sequence or structural similarity

23S rRNA (adenosine(1067)-2'-O-ribose)-methyltransferase activity (molecular function, GO:0030743)
- tsnR (23S rRNA (adenosine(1067)-2'-O)-methyltransferase): enables, ISS

tryptophan 2-C-methyltransferase activity (molecular function, GO:0030772)
- tsrM (Tryptophan 2-C-methyltransferase): enables, EXP PMID:23064318
